# otosclerosis 11

Organism: Xenopus tropicalis
Source: Alliance of Genome Resources disease annotations
Evidence codes: IEA electronic annotation

An otosclerosis that is characterized by onset of progressive hearing loss in the second to third decade of life and that has material basis in the locus associated with Forkhead Box L1 gene (FOXL1) on chromosome 16q24.

Associated genes (1):
- foxl1 (forkhead box L1): implicated via orthology, IEA based on FOXL1 (Hsa)

Identifier: DOID:0060928
Synonyms: OTSC11
Parent terms: is a otosclerosis
